# AT9283

Organism: Homo sapiens
Source: Harmonizome dataset DGIdb Drug Targets 2026
Set type: drug
Association: protein-drug associations by data aggregation and curation
Measurement: association by data aggregation

Genes (11):
- GSKIP (GSK3B interacting protein)
- AURKA (aurora kinase A)
- MERTK (MER proto-oncogene, tyrosine kinase)
- AURKB (aurora kinase B)
- RPS6KA3 (ribosomal protein S6 kinase A3)
- JAK2 (Janus kinase 2)
- TYK2 (tyrosine kinase 2)
- ABL1 (ABL proto-oncogene 1, non-receptor tyrosine kinase)
- RET (ret proto-oncogene)
- JAK3 (Janus kinase 3)
- YES1 (YES proto-oncogene 1, Src family tyrosine kinase)

Link: https://dgidb.org/results?searchType=drug&searchTerms=AT9283
